Organism: Rattus norvegicus
Source: Gene Ontology annotations
Aspect: molecular function
Evidence codes: IDA direct assay; ISO sequence orthology

Genes annotated directly (3):
- Bcl2 (BCL2, apoptosis regulator): enables, ISO
- Nedd4 (NEDD4 E3 ubiquitin protein ligase): enables, ISO
- Slc15a1 (solute carrier family 15 member 1): enables, IDA PMID:15684415

Further genes annotated to more specific terms (43):
Rack1 Wnk3 Itpr1 Kcne4 Tmc7 Fkbp1b Micu1 Prkacb Commd1 Calm3 Camk2d Gstm7 Calm2 Cav1 Lamp1 Pcsk9 Mcub Prkaca Slc30a1 Cftr Wnk1 Wnk4 Rrad Pacsin3 Kcna5
Scn3b Stx1a Scn1b Alox15 Stom Stoml3 Ensa Wwp2 Cav3 Calm1 Lamp2 Stoml1 Nedd4l Ywhae Ano9 Lynx1 Gstm2 Tnni3

GO term: channel inhibitor activity
Binds to and stops, prevents, or reduces the activity of a channel.
Identifier: GO:0016248
Parent terms: is a channel regulator activity; is a transporter inhibitor activity
Child terms with annotated genes: ion channel inhibitor activity (44)
